Kinase: PAK1 (p21 (RAC1) activated kinase 1)
Species: Homo sapiens
Database: PTMsigDB
Category: kinase substrate sites from in vitro kinase-to-phosphosite screens

Substrates and sites (118):
- LMNA (lamin A/C): S282
- MYO1E (myosin IE): S1002; S1009
- RBM39 (RNA binding motif protein 39): S314
- RPS4X (ribosomal protein S4 X-linked): S204
- ACACA (acetyl-CoA carboxylase alpha): S1762
- UPF3B (UPF3B regulator of nonsense mediated mRNA decay): S166
- ACLY (ATP citrate lyase): S656
- CARMIL1 (capping protein regulator and myosin 1 linker 1): S967
- GYS1 (glycogen synthase 1): S646
- SEPHS1 (selenophosphate synthetase 1): S6
- P62805: S48
- FNBP1 (formin binding protein 1): S431
- STMN1 (stathmin 1): S16
- OSTF1 (osteoclast stimulating factor 1): S202
- AKAP13 (A-kinase anchoring protein 13): S2547
- HNRNPK (heterogeneous nuclear ribonucleoprotein K): T70
- EEF1D (eukaryotic translation elongation factor 1 delta): S86; S40
- EIF4B (eukaryotic translation initiation factor 4B): S359; T205
- TKFC (triokinase and FMN cyclase): S545
- ARHGEF6 (Rac/Cdc42 guanine nucleotide exchange factor 6): S495
- SERBP1 (SERPINE1 mRNA binding protein 1): S205
- ILF3 (interleukin enhancer binding factor 3): S46
- KPNA2 (karyopherin subunit alpha 2): S55
- HERC2 (HECT and RLD domain containing E3 ubiquitin protein ligase 2): T1944
- SRSF3 (serine and arginine rich splicing factor 3): S5
- CNN3 (calponin 3): S213
- HDGF (heparin binding growth factor): S107
- DFFA (DNA fragmentation factor subunit alpha): S37
- OFD1 (OFD1 centriole and centriolar satellite protein): S859
- NSF (N-ethylmaleimide sensitive factor, vesicle fusing ATPase): S207
- CNBP (CCHC-type zinc finger nucleic acid binding protein): S114
- UBAP2L (ubiquitin associated protein 2 like): S349
- CAST (calpastatin): S449; S494
- MCM6 (minichromosome maintenance complex component 6): S271
- CDKN2C (cyclin dependent kinase inhibitor 2C): S154
- SPEN (spen family transcriptional repressor): S1268
- HNRNPL (heterogeneous nuclear ribonucleoprotein L): S544
- RBM3 (RNA binding motif protein 3): S147
- JPT1 (Jupiter microtubule associated homolog 1): S42
- HNRNPR (heterogeneous nuclear ribonucleoprotein R): S426
- PRDX2 (peroxiredoxin 2): S112
- CDK12 (cyclin dependent kinase 12): S1053
- PHACTR4 (phosphatase and actin regulator 4): S101
- RRBP1 (ribosome binding protein 1): S655; S659
- PDCD5 (programmed cell death 5): S42
- ATP5F1A (ATP synthase F1 subunit alpha): S76
- BAZ1A (bromodomain adjacent to zinc finger domain 1A): S1363
- ACIN1 (apoptotic chromatin condensation inducer 1): S655
- NMD3 (NMD3 ribosome export adaptor): S462
- NUDCD1 (NudC domain containing 1): S373
- LDHB (lactate dehydrogenase B): S238
- KRT18 (keratin 18): S305
- HSPB1 (heat shock protein family B (small) member 1): T91
- PCNA (proliferating cell nuclear antigen): S152
- CALD1 (caldesmon 1): S12; S17
- CKB (creatine kinase B): T322
- ARHGEF10 (Rho guanine nucleotide exchange factor 10): S1169
- EIF3E (eukaryotic translation initiation factor 3 subunit E): S442
- PLPBP (pyridoxal phosphate binding protein): S244
- EPRS1 (glutamyl-prolyl-tRNA synthetase 1): S885
- XRCC6 (X-ray repair cross complementing 6): S6
- COA6 (cytochrome c oxidase assembly factor 6): S39
- NELFE (negative elongation factor complex member E): S131
- CBX3 (chromobox 3): T173
- ZNF326 (zinc finger protein 326): S91
- FAM120A (family with sequence similarity 120 member A): S944
- RPLP2 (ribosomal protein lateral stalk subunit P2): S6
- MCM2 (minichromosome maintenance complex component 2): S229
- PPFIA1 (PPFI scaffold protein A1): S239; S666; T572
- CNOT12 (CCR4-NOT transcription complex subunit 12): S872; S893; S422; S983
- PRRC2C (proline rich coiled-coil 2C): S799
- KLC2 (kinesin light chain 2): S351
- EIF3H (eukaryotic translation initiation factor 3 subunit H): S290
- RPL27 (ribosomal protein L27): S39; S86
- YWHAZ (tyrosine 3-monooxygenase/tryptophan 5-monooxygenase activation protein zeta): S63
- CTTN (cortactin): S322
- SQSTM1 (sequestosome 1): S24; S28
- FKBP15 (FKBP prolyl isomerase family member 15): S1152
- TANC1 (tetratricopeptide repeat, ankyrin repeat and coiled-coil containing 1): S1824
- NUCB1 (nucleobindin 1): S369
- RIC8A (RIC8 guanine nucleotide exchange factor A): T440
- DUS3L (dihydrouridine synthase 3 like): T240
- PYGL (glycogen phosphorylase L): S396
- CHLSN (cholesin): S97
- HSPA9 (heat shock protein family A (Hsp70) member 9): S148
- BCLAF1 (BCL2 associated transcription factor 1): S317
- PGAM1 (phosphoglycerate mutase 1): S23; S118
- PPP1R12A (protein phosphatase 1 regulatory subunit 12A): T641
- RPS8 (ribosomal protein S8): S159
- ANXA5 (annexin A5): T8
- NIBAN2 (niban apoptosis regulator 2): S611
- NSFL1C (NSFL1 cofactor): T73
- DIDO1 (death inducer-obliterator 1): S1456
- SLK (STE20 like kinase): S340
- SND1 (staphylococcal nuclease and tudor domain containing 1): S150
- CDC42EP1 (CDC42 effector protein 1): S343
- GFPT1 (glutamine--fructose-6-phosphate transaminase 1): S243
- H2BC13 (H2B clustered histone 13): T91
- PDIA3 (protein disulfide isomerase family A member 3): S474
- PAK1 (p21 (RAC1) activated kinase 1): S174; S220; S149; S155; S204; T185; T225; T212; T202
- RPRD2 (regulation of nuclear pre-mRNA domain containing 2): S1032
- TKT (transketolase): S439
- MKI67 (marker of proliferation Ki-67): S648; S296; S299
- PRRC2B (proline rich coiled-coil 2B): S1132
- SCAF11 (SR-related CTD associated factor 11): S812
- BORCS7 (BLOC-1 related complex subunit 7): S45
- EIF1 (eukaryotic translation initiation factor 1): T43
- FXR2 (FMR1 autosomal homolog 2): T610
- LRRFIP2 (LRR binding FLII interacting protein 2): S18
- MTUS1 (microtubule associated scaffold protein 1): S1170
- LUZP1 (leucine zipper protein 1): S957
- PFKP (phosphofructokinase, platelet): S386
- STK10 (serine/threonine kinase 10): S454
- PLIN3 (perilipin 3): S155; S163
- SRRM2 (serine/arginine repetitive matrix 2): S2453
- SUB1 (SUB1 regulator of transcription): S104; S111
- KLC1 (kinesin light chain 1): S524
- CAT (catalase): S515; T511
